viral budding via host ESCRT complex
Homo sapiens, Gene Ontology annotations

Viral budding which uses a host ESCRT protein complex, or complexes, to mediate the budding process.

Identifier: GO:0039702
Parent terms: is a viral budding
Aspect: biological process
Evidence codes: IDA direct assay; IEA electronic annotation; IGI genetic interaction; IMP mutant phenotype; NAS non-traceable author statement; TAS traceable author statement

Genes annotated directly (22):
- CHMP1A (charged multivesicular body protein 1A): involved in, NAS PMID:20588296; IDA PMID:24878737; IEA
- CHMP1B (charged multivesicular body protein 1B): involved in, NAS PMID:20588296; IDA PMID:24878737; IDA in interaction with taxon 11676 PMID:24878737; IEA
- CHMP2A (charged multivesicular body protein 2A): involved in, TAS PMID:20588296; IMP in interaction with taxon 11676 PMID:23051622; IGI with CHMP2B PMID:24107264; IDA PMID:24878737; 2 more
- CHMP2B (charged multivesicular body protein 2B): involved in, TAS PMID:20588296; IMP in interaction with taxon 11676 PMID:23051622; IGI with CHMP2A PMID:24107264; IDA PMID:24878737; 2 more
- CHMP3 (charged multivesicular body protein 3): involved in, IMP in interaction with taxon 11676 PMID:16740483; TAS PMID:20588296; IMP in interaction with taxon 11676 PMID:23051622; IDA PMID:24878737; 2 more
- CHMP4A (charged multivesicular body protein 4A): involved in, TAS PMID:20588296; IGI with CHMP4B PMID:24107264; IDA PMID:24878737; IDA in interaction with taxon 11676 PMID:24878737; 1 more
- CHMP4B (charged multivesicular body protein 4B): involved in, TAS PMID:20588296; IGI with PDCD6IP PMID:24107264; IGI with CHMP4A PMID:24107264; IDA PMID:24878737; 2 more
- CHMP4BP1 (charged multivesicular body protein 4B pseudogene 1): involved in, IEA
- CHMP4C (charged multivesicular body protein 4C): involved in, TAS PMID:20588296; IDA PMID:24878737; IEA
- CHMP5 (charged multivesicular body protein 5): involved in, IDA PMID:24878737; IEA
- CHMP6 (charged multivesicular body protein 6): involved in, IDA PMID:24878737; IDA in interaction with taxon 11676 PMID:24878737; IEA
- CHMP7 (charged multivesicular body protein 7): involved in, NAS PMID:20588296; IDA PMID:24878737; IEA
- MVB12A (multivesicular body subunit 12A): involved in, TAS PMID:20588296
- PDCD6IP (programmed cell death 6 interacting protein): involved in, NAS PMID:20588296; IGI with CHMP4B PMID:24107264
- TSG101 (tumor susceptibility 101): involved in, TAS PMID:20588296; IEA
- VPS28 (VPS28 subunit of ESCRT-I): involved in, TAS PMID:20588296; IEA
- VPS37A (VPS37A subunit of ESCRT-I): involved in, TAS PMID:20588296; IEA
- VPS37B (VPS37B subunit of ESCRT-I): involved in, TAS PMID:20588296; IEA
- VPS37C (VPS37C subunit of ESCRT-I): involved in, TAS PMID:20588296; IEA
- VPS37D (VPS37D subunit of ESCRT-I): involved in, TAS PMID:20588296
- VPS4A (vacuolar protein sorting 4 homolog A): involved in, IGI with VPS4B PMID:24107264; IEA
- VPS4B (vacuolar protein sorting 4 homolog B): involved in, IGI with VPS4A PMID:24107264; IEA

Shown not to apply (1):
- MITD1 (microtubule interacting and trafficking domain containing 1): involved in, IMP PMID:23045692

Complexes and other annotated entities (1):
- ESCRT-III complex: involved in, IDA PMID:24878737
